protein serine/threonine kinase binding
Gallus gallus, Gene Ontology annotations

Binding to a protein serine/threonine kinase.

Identifier: GO:0120283
Parent terms: is a protein kinase binding
Aspect: molecular function
Evidence codes: IEA electronic annotation

Genes annotated directly: enables, IEA (16):
APP, TMEM173, BACE1, CDC6, SLC12A2, MAPRE3, SLC12A1, AXIN1, CAB39, BIRC8, CCDC102B, IRF5, FERMT2, MAPRE1, SLC12A3, DNAJB2
